regulation of isotype switching to IgG isotypes
Mus musculus, Gene Ontology annotations

Any process that modulates the frequency, rate or extent of isotype switching to IgG isotypes.

Identifier: GO:0048302
Synonyms: regulation of class switch recombination to IgG isotypes; regulation of class switching to IgG isotypes; regulation of isotype switch recombination to IgG isotypes
Parent terms: is a regulation of isotype switching
Regulates: regulates isotype switching to IgG isotypes
Child terms with annotated genes: positive regulation of isotype switching to IgG isotypes (13)
Aspect: biological process
Evidence codes: IMP mutant phenotype

Genes annotated directly (4):
- Foxp3 (forkhead box P3): acts upstream of or within, IMP (regulates isotype switching to IgG isotypes) PMID:16275384
- Il27ra (interleukin 27 receptor, alpha): acts upstream of or within, IMP PMID:11057672
- Ndfip1 (Nedd4 family interacting protein 1): acts upstream of or within, IMP PMID:17137798
- Slc15a4 (solute carrier family 15, member 4): involved in, IMP PMID:25310967

Further genes annotated to more specific terms (13):
Atad5, Cd28, Cd40, Ifng, Il2, Il4, Mlh1, Msh2, Pagr1a, Paxip1, Pms2, Ptprc, Tbx21
